# negative regulation of neuronal action potential (GO:1904456)

Organism: Mus musculus
Source: miEAA, GO Annotations indirect mature

microRNAs (15):
- mmu-miR-1958
- mmu-miR-425-5p
- mmu-miR-327
- mmu-miR-539-5p
- mmu-miR-592-5p
- mmu-miR-712-5p
- mmu-miR-205-5p
- mmu-miR-219a-5p
- mmu-miR-124-3p
- mmu-miR-208a-5p
- mmu-miR-669n
- mmu-miR-340-5p
- mmu-miR-7b-5p
- mmu-miR-3086-5p
- mmu-miR-706
